Organism: Mus musculus
Source: TransmiR v3, ChIP-seq

Level 1: binding at a predicted promoter (9):
- mmu-mir-101c
- mmu-mir-1893
- mmu-mir-1894
- mmu-mir-207
- mmu-mir-30c-1
- mmu-mir-30e
- mmu-mir-6236
- mmu-mir-6974
- mmu-mir-7227

Level 2: binding at a promoter supported by high-throughput data (2):
- mmu-mir-6936
- mmu-mir-6977

Transcription factor: Wdr82 (WD repeat domain containing 82)
